# sodium ion export across plasma membrane

Organism: Danio rerio
Source: ZFIN single-gene phenotypes, by affected structure or process
Aspect: biological process

The directed movement of sodium ions from inside of a cell, across the plasma membrane and into the extracellular region.

Genes whose perturbation gives this phenotype (1):
- cldnb (claudin b): (increased process quality) WT + MO1-cldnb ZDB-PUB-130211-14

Identifier: GO:0036376
Synonyms: sodium ion export from cell
Parent terms: is a sodium ion transmembrane transport; is a export across plasma membrane
